# bone morphogenesis

Organism: Gallus gallus
Source: Gene Ontology annotations
Aspect: biological process
Evidence codes: IEA electronic annotation

The process in which bones are generated and organized.

Genes annotated directly: involved in, IEA (6):
- ATG9A (autophagy related 9A)
- CYP26B1 (cytochrome P450 family 26 subfamily B member 1)
- LRP5 (LDL receptor related protein 5)
- MMP13 (matrix metallopeptidase 13)
- SFRP4 (secreted frizzled related protein 4)
- TF (transferrin (ovotransferrin))

Further genes annotated to more specific terms (21):
- A0A8V0ZYL9
- ANXA2 (annexin A2)
- ATF2 (activating transcription factor 2)
- BMP4 (bone morphogenetic protein 4)
- BMPR1B (bone morphogenetic protein receptor type 1B)
- CER1 (cerberus 1, DAN family BMP antagonist)
- CTDSPL2 (CTD small phosphatase like 2)
- DLX5 (distal-less homeobox 5)
- FREM1 (FRAS1 related extracellular matrix 1)
- INPPL1A (inositol polyphosphate phosphatase like 1A)
- NPPC (natriuretic peptide C)
- NPR2 (natriuretic peptide receptor 2)
- PHOSPHO1 (phosphoethanolamine/phosphocholine phosphatase)
- RAB23 (RAB23, member RAS oncogene family)
- SDC3 (syndecan 3)
- SHH (sonic hedgehog)
- SOX9 (SRY-box 9)
- STC1 (stanniocalcin 1)
- TRPV4 (transient receptor potential cation channel subfamily V member 4)
- TSKU (tsukushi, small leucine rich proteoglycan)
- TWIST1 (twist family bHLH transcription factor 1)

Identifier: GO:0060349
Parent terms: is a animal organ morphogenesis; part of skeletal system morphogenesis; part of bone development
Child terms with annotated genes: endochondral bone morphogenesis (19); craniofacial suture morphogenesis (3)
